Disease: systemic primary carnitine deficiency disease
Species: Caenorhabditis elegans
Database: Alliance of Genome Resources disease annotations
Description: An amino acid metabolic disorder that involves defective proteins called carnitine transporters, which bring carnitine into cells and prevent its escape from the body preventing the body cannot utilize fats for energy.
Identifier: DOID:14365
Synonyms: carnitine transporter deficiency; carnitine transporter, plasma-membrane, deficiency of; Carnitine uptake defect; Carnitine Uptake Deficiency; CDSP; CUD
Parent terms: is a cardiomyopathy; is a muscular disease; is a Hyperammonemia; is a amino acid metabolic disorder
Evidence codes: IEA electronic annotation

Associated genes (5):
- F23F12.13 (Major facilitator superfamily (MFS) profile domain-containing protein): implicated via orthology, IEA based on Slc22a5 (Mmu)
- F23F12.3 (SLC22 family MFS transporter): implicated via orthology, IEA based on Slc22a5 (Mmu)
- oct-1 (Organic cation transporter 1): implicated via orthology, IEA based on SLC22A5 (Hsa), Slc22a5 (Mmu)
- oct-2 (Major facilitator superfamily (MFS) profile domain-containing protein): implicated via orthology, IEA based on SLC22A5 (Hsa), Slc22a5 (Mmu)
- T22F7.1 (Major facilitator superfamily (MFS) profile domain-containing protein): implicated via orthology, IEA based on SLC22A5 (Hsa), Slc22a5 (Mmu)
